GO term: sorbitol-6-phosphatase activity
Species: Aspergillus nidulans FGSC A4
Database: Gene Ontology annotations
Description: Catalysis of the reaction: D-glucitol 6-phosphate + H2O = D-glucitol + phosphate.
Identifier: GO:0050286
Parent terms: is a phosphatase activity
Aspect: molecular function
Evidence codes: IBA biological aspect of ancestor

Genes annotated directly (1):
- ANIA_10429 (putative Phosphoserine phosphatase): enables, IBA
